Organism: Saccharomyces cerevisiae S288C
Source: Alliance of Genome Resources disease annotations
Evidence codes: IEA electronic annotation

Associated genes (6):
- ALT1 (alanine transaminase ALT1): marker via orthology, IEA based on Gpt (Rno)
- ALT2 (alanine transaminase ALT2): marker via orthology, IEA based on Gpt (Rno)
- CIT1 (citrate (Si)-synthase CIT1): implicated via orthology, IEA based on Cs (Rno)
- CIT2 (citrate (Si)-synthase CIT2): implicated via orthology, IEA based on Cs (Rno)
- CIT3 (citrate (Si)-synthase CIT3): implicated via orthology, IEA based on Cs (Rno)
- HMX1 (Hmx1p): implicated via orthology, IEA based on Hmox1 (Rno)

Disease: limb ischemia
An ischemia that is characterized by low blood supply to tissues in the limb due to interruption in the arterial blood supply.
Identifier: DOID:0050852
Parent terms: is a ischemia
